# 3-isopropylmalate dehydrogenase activity

Organism: Candida tropicalis MYA-3404
Source: Gene Ontology annotations
Aspect: molecular function
Evidence codes: IEA electronic annotation

Catalysis of the reaction: (2R,3S)-3-isopropylmalate + NAD+ = 4-methyl-2-oxopentanoate + CO2 + NADH.

Genes annotated directly (1):
- LEU2 (3-isopropylmalate dehydrogenase): enables, IEA

Identifier: GO:0003862
Parent terms: is a oxidoreductase activity, acting on the CH-OH group of donors, NAD or NADP as acceptor
